MP_DECREASED_CIRCULATING_IRON_LEVEL
Mus musculus, MSigDB 2026.2.Mm, Mammalian Phenotype Ontology

less than the normal concentration of iron in the blood

Exact source: MP:0004151

Members (79):
- Zwilch (zwilch kinetochore protein)
- Slc29a3 (solute carrier family 29 (nucleoside transporters), member 3)
- Parp2 (poly (ADP-ribose) polymerase family, member 2)
- Fbxo11 (F-box protein 11)
- Mzb1 (marginal zone B and B1 cell-specific protein 1)
- Gpr146 (G protein-coupled receptor 146)
- Fam217b (family with sequence similarity 217, member B)
- Lonp1 (lon peptidase 1, mitochondrial)
- Gast (gastrin)
- Bzw2 (basic leucine zipper and W2 domains 2)
- Parvb (parvin, beta)
- Cyp7a1 (cytochrome P450, family 7, subfamily a, polypeptide 1)
- Adad1 (adenosine deaminase domain containing 1)
- Polr2h (polymerase (RNA) II (DNA directed) polypeptide H)
- Cenpo (centromere protein O)
- Jmjd8 (jumonji domain containing 8)
- Ywhab (tyrosine 3-monooxygenase/tryptophan 5-monooxygenase activation protein, beta polypeptide)
- Il10 (interleukin 10)
- Pkp4 (plakophilin 4)
- Jak2 (Janus kinase 2)
- Gnao1 (guanine nucleotide binding protein, alpha O)
- Fto (FTO alpha-ketoglutarate dependent dioxygenase)
- Erfe (erythroferrone)
- Hnf4a (hepatic nuclear factor 4, alpha)
- Rida (reactive intermediate imine deaminase A homolog)
- Sidt2 (SID1 transmembrane family, member 2)
- Cand2 (cullin associated and neddylation dissociated 2 (putative))
- Rin3 (Ras and Rab interactor 3)
- Anxa1 (annexin A1)
- Macroh2a2 (macroH2A.2 histone)
- Slc40a1 (solute carrier family 40 (iron-regulated transporter), member 1)
- Ogfod1 (2-oxoglutarate and iron-dependent oxygenase domain containing 1)
- Fgf23 (fibroblast growth factor 23)
- Slc46a3 (solute carrier family 46, member 3)
- Abcg5 (ATP binding cassette subfamily G member 5)
- Umod (uromodulin)
- Plcz1 (phospholipase C, zeta 1)
- Bola2 (bolA family member 2)
- Smoc1 (SPARC related modular calcium binding 1)
- Nek11 (NIMA (never in mitosis gene a)-related expressed kinase 11)
- Mfsd2b (MFSD2 lysolipid transporter B, sphingolipid)
- Tfrc (transferrin receptor)
- Man2a1 (mannosidase 2, alpha 1)
- Abca7 (ATP-binding cassette, sub-family A member 7)
- Slc46a1 (solute carrier family 46, member 1)
- Pitx3 (paired-like homeodomain transcription factor 3)
- Ndufa1 (NADH:ubiquinone oxidoreductase subunit A1)
- Abcg8 (ATP binding cassette subfamily G member 8)
- Trim56 (tripartite motif-containing 56)
- Nherf1 (NHERF family PDZ scaffold protein 1)
- Gimap6 (GTPase, IMAP family member 6)
- Tmprss6 (transmembrane serine protease 6)
- Zfp69 (zinc finger protein 69)
- Nub1 (negative regulator of ubiquitin-like proteins 1)
- Prom2 (prominin 2)
- Ipo11 (importin 11)
- Prkab1 (protein kinase, AMP-activated, beta 1 non-catalytic subunit)
- Ltbp1 (latent transforming growth factor beta binding protein 1)
- Sptssb (serine palmitoyltransferase, small subunit B)
- Tnip1 (TNFAIP3 interacting protein 1)
- Trf (transferrin)
- Zfp961 (zinc finger protein 961)
- Lcn2 (lipocalin 2)
- Rad1 (RAD1 checkpoint DNA exonuclease)
- Chn1 (chimerin 1)
- Rap2b (RAP2B, member of RAS oncogene family)
- Cp (ceruloplasmin)
- Rps6kl1 (ribosomal protein S6 kinase-like 1)
- Hmox1 (heme oxygenase 1)
- Wdr36 (WD repeat domain 36)
- Rhbg (Rh family B glycoprotein)
- Neurl2 (neuralized E3 ubiquitin protein ligase 2)
- Wee2 (WEE1 homolog 2 (S. pombe))
- Cyp19a1 (cytochrome P450, family 19, subfamily a, polypeptide 1)
- Fbxo7 (F-box protein 7)
- Cblif (cobalamin binding intrinsic factor)
- Atp4a (ATPase, H+/K+ exchanging, gastric, alpha polypeptide)
- Kcne2 (potassium voltage-gated channel, Isk-related subfamily, gene 2)
- Rhot2 (ras homolog family member T2)
